# Stem cell-like cells, Blood

Organism: Homo sapiens
Source: singleCellBase
Tissue: Blood

Markers, PMID 33303615 (3):
- ENTPD1 (ectonucleoside triphosphate diphosphohydrolase 1)
- HAVCR2 (hepatitis A virus cellular receptor 2)
- TCF7 (transcription factor 7)

Subtypes: Selfrenewing stem cell-like TILs
Papers: Stem-like CD8 T cells mediate response of adoptive cell immunotherapy against Human cancer
